Organism: Schizosaccharomyces pombe
Source: Gene Ontology annotations
Aspect: biological process
Evidence codes: IBA biological aspect of ancestor

Genes annotated directly (1):
- tom20 (TOM complex subunit Tom20): involved in, IBA

GO term: tRNA import into mitochondrion
The process in which a tRNA is transported from the cytosol into the mitochondrial matrix.
Identifier: GO:0016031
Synonyms: cytoplasmic tRNA import into mitochondria; cytoplasmic tRNA transport into mitochondrion; cytoplasmic tRNA, mitochondrial import
Parent terms: is a RNA import into mitochondrion; is a tRNA transport
